Organism: Saccharomyces cerevisiae S288C
Source: Saccharomyces Genome Database phenotype annotations

Genes whose perturbation gives this phenotype (1):
- YBL036C (pyridoxal phosphate homeostasis protein): null, classical genetics, nonfermentable carbon source PMID:30668673

Phenotype: respiratory growth: decreased (oleate)
Parent terms: is a respiratory growth: decreased
